Amino acids regulate mTORC1
Homo sapiens, Harmonizome dataset Reactome Pathways 2024

Link: https://reactome.org/PathwayBrowser/#/R-HSA-9639288
Set type: pathway
Association: protein-pathway associations from curated pathways
Measurement: association by literature curation

Genes (53):
- MLST8 (MTOR associated protein MLST8)
- ATP6V1F (ATPase H+ transporting V1 subunit F)
- SH3BP4 (SH3 domain binding protein 4)
- ATP6V0C (ATPase H+ transporting V0 subunit c)
- ATP6V0E1 (ATPase H+ transporting V0 subunit e1)
- ATP6V1B2 (ATPase H+ transporting V1 subunit B2)
- RRAGA (Ras related GTP binding A)
- KICS2 (KICSTOR subunit 2)
- RRAGB (Ras related GTP binding B)
- ATP6V1D (ATPase H+ transporting V1 subunit D)
- ATP6V0E2 (ATPase H+ transporting V0 subunit e2)
- ATP6V1G1 (ATPase H+ transporting V1 subunit G1)
- KPTN (kaptin, actin binding protein)
- ATP6V1G2 (ATPase H+ transporting V1 subunit G2)
- ATP6V0D2 (ATPase H+ transporting V0 subunit d2)
- SESN1 (sestrin 1)
- TCIRG1 (T cell immune regulator 1, ATPase H+ transporting V0 subunit a3)
- WDR59 (WD repeat domain 59)
- SESN2 (sestrin 2)
- FLCN (folliculin)
- LAMTOR4 (late endosomal/lysosomal adaptor, MAPK and MTOR activator 4)
- RRAGC (Ras related GTP binding C)
- WDR24 (WD repeat domain 24)
- RRAGD (Ras related GTP binding D)
- LAMTOR1 (late endosomal/lysosomal adaptor, MAPK and MTOR activator 1)
- SEC13 (SEC13 homolog, nuclear pore and COPII component)
- ITFG2 (integrin alpha FG-GAP repeat containing 2)
- ATP6V1G3 (ATPase H+ transporting V1 subunit G3)
- ATP6V1B1 (ATPase H+ transporting V1 subunit B1)
- DEPDC5 (DEP domain containing 5, GATOR1 subcomplex subunit)
- CASTOR1 (cytosolic arginine sensor for mTORC1 subunit 1)
- MTOR (mechanistic target of rapamycin kinase)
- ATP6V1C2 (ATPase H+ transporting V1 subunit C2)
- CASTOR2 (cytosolic arginine sensor for mTORC1 subunit 2)
- SEH1L (SEH1 like nucleoporin)
- ATP6V1E1 (ATPase H+ transporting V1 subunit E1)
- MIOS (meiosis regulator for oocyte development)
- ATP6V1H (ATPase H+ transporting V1 subunit H)
- ATP6V1C1 (ATPase H+ transporting V1 subunit C1)
- FNIP2 (folliculin interacting protein 2)
- ATP6V0B (ATPase H+ transporting V0 subunit b)
- ATP6V1E2 (ATPase H+ transporting V1 subunit E2)
- LAMTOR2 (late endosomal/lysosomal adaptor, MAPK and MTOR activator 2)
- NPRL3 (NPR3 like, GATOR1 complex subunit)
- NPRL2 (NPR2 like, GATOR1 complex subunit)
- SZT2 (SZT2 subunit of KICSTOR complex)
- RPTOR (regulatory associated protein of MTOR complex 1)
- ATP6V1A (ATPase H+ transporting V1 subunit A)
- RHEB (Ras homolog, mTORC1 binding)
- FNIP1 (folliculin interacting protein 1)
- SLC38A9 (solute carrier family 38 member 9)
- LAMTOR5 (late endosomal/lysosomal adaptor, MAPK and MTOR activator 5)
- LAMTOR3 (late endosomal/lysosomal adaptor, MAPK and MTOR activator 3)
